Organism: Arabidopsis thaliana
Source: AGRIS AtRegNet (part 1 of 4)

DAP-seq targets, PMID 27203113 (9337):
AT3G54510, AT3G59680, AT3G31910, AT4G32610, AT5G08440, AT2G02795, ATL15, AT1G64850, Tudor2, PPD1, LCR19, ACA8, PAO1, AT4G37480, AT3G23245, AT5G19090, AT3G59200, AT3G11490, CYP705A16, AT1G14330, AT2G13840, AT5G40460, ROF1, AT2G03750, AT4G22490,
AT5G60670, VAP27-2, AT3G14067, C4H, AT1G18191, AT2G17760, TRM6, WTF9, AT3G14540, AT5G25260, B120, AT5G35780, BAG7, AGL15, EXPA6, KNAT6, PHT1;9, AT4G19530, SAUR36, CHX17, RKD2, UBC16, AT3G61715, TRM25, SCPL12,
DPA, AT5G58375, AT3G49720, ANK1, FUC95A, STY2, GPAT2, AT3G59590, ERD9, AT2G32430, CYP707A4, AT5G24480, AT1G10690, ATPC1, AT2G15560, IAA16, HAC4, AT5G63190, AT4G02610, MEE3, AT3G54400, AT5G11650, AT1G68845, AT1G22900, CSI1,
AT3G49980, PYL11, AT3G22040, CYP704A1, AT3G27320, PXMT1, AT3G56760, AT5G54200, UPF3, AT3G03726, AT2G28120, RD2, AT4G12060, AT5G37740, GSTF2, HAT1, CAD1, AT5G60730, MIR399a, AT4G08878, AT5G10190, AT5G16990, NINJA, RPN1B, BZIP9,
AT3G25727, AT2G16940, XEG113, AT2G25360, AT4G01671, AT2G13120, AT1G60840, UGT74D1, MES17, FLN1, HDA9, LGT8, ATE1, MIA40, HVA22A, SCRL5, AT2G27060, AT5G53690, AIF1, AT4G31280, AT5G15581, AT5G54170, AT1G75480, AT1G42570, AGP20,
AT4G10720, AT1G30080, AT3G29772, AT2G41640, AT5G46600, TRI, BLH7, AT2G41970, AT4G20680, AT3G20260, AT1G43766, BCAT-2, AT2G03810, TBL45, GDU5, UMAMIT8, AT4G08028, FIP2, FAR5, AT1G29650, ESE3, YUC10, AT3G57000, AT4G06676, AT1G64360,
AT1G09980, NPQ4, SGB1, bZIP2, FCA, AT5G13980, PUM10, AT4G01180, AT5G03880, AT3G48240, RGXT3, LUL3, AT1G48210, AT5G23850, AT1G63720, YAK1, NTL8, AT4G07586, AT4G30130, AT2G24650, AT5G28240, AT4G29930, AT2G27090, UGT78D2, CRK40,
AT5G48480, AT5G59260, SWEET6, AMT1;3, BLH4, ESC, CYP707A3, AT4G17900, SAMDC, AT4G14815, AT4G26470, AT1G30845, AT3G13480, AT3G06460, XTH31, NBP35, AT3G07660, AT3G11210, AT2G30020, AT4G22635, AT5G46820, PTAC4, AT3G53190, MPK20, GA1,
AT1G56100, AT4G33160, PC-MYB1, AT2G41990, AT5G38200, AT3G49340, AT1G28040, GID1B, AT1G72700, AT1G29670, ACT3, SSL1, AT5G61590, AT5G35918, NDT1, AT1G75460, KU70, AT5G06790, AT1G22980, AT1G30600, ERF11, AT1G28080, AT3G24216, MUB1, NOP56,
AT5G61490, AT5G19480, LOG4, scpl23, AT5G62830, AT3G12900, AT5G35170, ABCA4, BPC5, AT3G42100, AT4G03811, AT1G31355, HAB1, ProT3, AT5G57785, AT4G25600, AT3G45260, AT4G27570, AT2G24020, OEP80, AT3G29660, TRM33, AT1G49032, PGLCT, CRT3,
HB21, AT2G37980, RPL34, KAT3, PDE318, AT4G03923, NRPB3, AT5G38350, AT5G46840, BGLU36, AT5G53750, AT5G52055, AT5G01720, RAB1C, AT3G19540, SPL1, AT3G32164, AT3G43623, AT5G35470, NAC003, EXO70D3, AT2G47250, OZF2, AT1G80360, AT3G03130,
AT3G54830, AT2G44210, AT5G41710, AT4G39900, AT2G19806, AT1G09812, AT3G19870, CALS5, AT2G16367, RIN4, MYB109, AT5G22270, BGAL16, AT3G18670, AT2G21850, AT5G61610, RMA2, AT3G58860, AT1G28570, AT1G36630, AT4G17850, AT2G04020, AT3G62330, AT5G54830, MAKR2,
AT3G27473, AT1G67820, ATERDJ3B, AT2G25190, AT1G76520, PIN5, DPD1, AT4G04670, CYP71B32, AT2G41870, PIPK11, AT4G27740, RTFL12, ARF10, RR22, AT2G01210, AT1G25988, FBH4, TRZ1, AT5G22930, AT5G38010, PRK4, AT2G29210, AT5G62080, AT1G12810,
EMB2813, AT2G07310, AT3G04890, AT4G10070, AT2G13469, AT1G31540, AT3G42650, AT1G61890, AT3G43715, ZFN2, AT3G50040, AT1G23960, AT3G58080, AT3G12685, AT1G11170, AT3G27390, AT1G23201, AT1G66490, ACLB-1, AT3G24460, AT3G30183, AT5G15610, NGA2, AT3G21050, AT5G26286,
AT1G31370, AT5G49215, LAX2, AT3G42233, ROPGEF7, AT3G09010, AT2G17610, ARGAH2, AT5G63180, TPP2, AT3G45220, AT1G20520, AT5G16230, AT5G06800, AT2G33220, AT4G36105, AT2G30600, AT1G21950, UBC6, AT1G30130, AT1G49840, AT4G18950, AT4G09340, AT1G50590, LSMT-L,
AT2G30460, AT5G56840, NHL3, AT5G64342, AT1G62520, AT2G45406, VPS35B, ARD3, ORP2B, AT1G44970, NIA1, AT4G29260, AT1G72125, AT4G37250, AT2G36410, CYP71B36, BMY3, AT3G49330, AT5G36100, NAC101, LACS1, AT1G58320, AT2G13990, AT2G07687, GOX1,
AT3G52460, Fh5, AT3G15720, AT2G14520, AT4G18320, AT4G25020, APRL6, AT1G28250, AT2G11891, AT5G36160, AT5G38540, AT2G29360, AT4G27620, SFP1, AT2G34270, AT3G23320, AT1G02070, GA3OX2, AT2G33720, AT4G02250, GRP9, LBO1, NDC1, PRAF1, AT5G41580,
BSH, SCPL11, CHX3, AT1G48640, AT2G36260, AT1G35545, CYP714A2, AT5G15270, AT4G40011, AT3G02320, AT3G44650, AT1G24530, PKp3, AT4G33625, AT1G19930, AT1G19450, RTFL7, OPT6, AT5G49840, AT1G66475, AT5G52670, AT1G55700, CYCP4;1, AL6, ABCC1,
AT1G60200, AT5G37560, AT1G19880, RS2Z33, ACS5, AT5G35798, AT5G67170, AT5G05400, LCR41, AT3G22910, CIPK23, AT4G27340, AT2G28605, AT5G45880, AT5G48660, AT3G61610, AT1G21540, NRT2:1, MSH3, SUR1, AT2G13550, AT4G04180, AT3G45965, AT4G23740, 5PTASE11,
AT1G21560, AT3G11720, AT2G24550, GBF6, AT2G32235, EPR1, AT3G08636, AT2G28720, CER3, HDG9, BZO2H3, AT3G16350, AT5G27700, AT3G23090, AT3G63020, AT1G56150, AT1G09390, AT5G43196, AT3G20180, PDLP1, AT5G19870, CLC-C, SOS3, AT1G68735, RBP-DR1,
ZFP1, AT4G37180, AT1G31485, EDA1, AT4G16530, U49.1, AT3G25960, AT3G20640, AT5G42320, SNL1, AT1G03730, AT1G61860, AT5G40000, NRPD1A, AT5G61280, SEC10, FLA12, AT1G68526, AT1G30945, AT5G63620, AT1G56270, AT4G12410, ZPR3, ZYP1b, AT4G30180,
SGA2, AT1G77940, AT1G10730, GAE6, ATI1, AT2G42140, AT4G12010, AT3G43546, AT1G70970, NET1D, GTG1, AT1G17360, AT2G35070, AT3G58900, PMEI1, AT2G36632, AT4G30030, AT5G46720, AT3G44235, UGE3, GLIP5, AT4G19220, PRE1, AT2G12590, CYP71B4,
AT5G42223, AT3G50800, SS4, ANT, AT2G33255, AT5G06970, AT5G06270, AT4G12530, AT5G21090, JAZ11, AT4G28800, AT5G50410, AT2G21905, HSP81-2, AT1G34100, AT1G64870, AT4G09950, AT1G57613, SPL8, PKR2, ARF9, AT4G24600, MAG2, AT3G61920, TPPD,
AT1G78470, SAG12, AT1G74910, TGA1, AT3G23540, AT1G56620, ABI2, AT2G34310, AT1G49180, ACR3, PYR1, AT5G60680, CHR5, AT5G60050, AT4G22310, AT3G59340, AT2G27520, AT1G04700, AT5G66580, PP2-A14, AT2G23360, AT3G44710, scpl36, SD1-13, AT4G02410,
HEXO3, TSBtype2, AT1G28930, AT4G38100, AT1G04330, AT2G45090, AT5G35560, AT1G56060, ARI16, CCT2, ABCG43, AT3G46770, AT3G16510, EMB140, CYCA3;2, AT4G29360, SLY2, AT1G27430, LHB1B2, ROPGEF4, AT1G67850, LOX2, NET4A, AT2G06550, AT2G05300,
AT5G06830, AT4G34770, AT5G10320, ACX1, AT4G22820, ASY3, AT1G03670, AT5G56890, NAC016, THO2, AT4G06636, AT5G38820, AT2G24615, REP, TBL37, AT5G42655, AT5G28145, AT2G38544, NAC014, TMN1, PPa5, PRA1.G2, CLE41, AT2G19290, AT1G49750,
AT2G04870, AT3G20730, AT3G26265, MAN1, AT5G25230, AT3G29305, APR1, AT5G18550, AT3G21295, ATS1, AT2G35859, AT5G44090, AT2G06875, AT5G35870, AT3G52302, AT1G24600, YLS7, AT5G18015, SRO2, GGPS2, AT4G08110, WVD2, TBL41, BEH1, ERF14,
AT3G15440, MYB15, AT1G43030, AT1G33950, AT5G56850, AT2G16860, WRKY69, DOF6, AT3G03870, ALDH3H1, AT1G07930, AT5G38700, AMT1;2, GMII, AT5G53830, GSTU16, PSY1R, BGLU7, MEE22, AT5G21535, ACT1, LBD21, NYE1, AT4G26483, RAP2.10,
HISN6B, TLP3, AT3G62570, AT1G08440, ECP63, AT5G65740, AT4G37570, EBP, AT2G40120, MFP2, AT2G48080, AT1G60770, AT1G69030, ICK3, DOF1, LBD20, AT4G32390, AT3G29034, AT2G17556, AT5G27950, AT1G54520, AT3G27095, TAA1, AT2G41905, AT1G12190,
AT5G29015, AT3G12590, TT8, AT1G36670, IBR5, VLN1, MIR823, AT1G20430, SNL2, AT3G15470, AT1G21920, BBX8, SWEETIE, SCC3, AT5G11400, DGAT3, PIN1, bHLH093, AT1G80750, AT1G65920, AT3G27250, AT3G62180, BTI3, GATA5, AT3G49051,
AT4G18580, THO1, AT2G30830, PYD4, AT4G14385, AT4G13760, AT2G03460, ACHT3, AT4G24805, AT4G37240, AAP3, AT1G61667, DPA4, OPT4, AT4G09640, AT2G24440, AAE7, AT2G24230, PHO1;H1, MLP329, AT1G72490, AT1G48590, ALS3, AT1G23205, BAS1,
PMAT1, tny, PSK4, AT2G25200, ABCC3, AT3G21320, AT1G62420, AT3G19235, LUP1, E2F3, CRS1, AT2G30615, AT2G21390, AT4G29654, RD21B, AT1G32650, ABCA2, CAF1a, AT3G02832, LRS1, GLP10, AT1G11550, AT3G22540, AT4G28380, AT1G13160,
TEX1, AT1G64450, AT5G52190, CHLM, AT4G37510, EMB2756, MAP70-4, FRA3, PGL1, AT5G53440, AT1G77780, SCPL13, AT2G37120, AT5G29054, AT4G16563, AGO5, AT4G16260, MYBC1, CYP705A30, AT3G48540, BXL1, SZF1, PTM, NIP4;1, AT5G19350,
AT5G28250, AT5G04920, RCAR3, IDH-IV, AT2G29590, AT5G35430, AT5G51055, AT2G24870, AT5G49100, UMAMIT28, SUVR4, AT4G35200, PHO1, ABCF5, AT2G02650, AT5G26622, AT2G07790, AT3G28980, AT1G03457, AT1G06515, AT5G52882, AT3G53235, AT3G29032, AT5G55340, AT1G56310,
AT1G27190, GLR2.1, AT5G46270, AT5G01030, E2F1, AT4G11450, PPI2, AT5G35340, AT3G46730, AT5G40030, AT5G50860, FRU, MYB42, AT5G21378, AT3G43425, AT4G26400, AT1G42980, AT1G76380, AT5G57210, AT5G28635, NADP-ME3, BGLU47, AT1G63070, PHT1;8, PSD3,
MIR827, AT5G01010, AT5G38090, DSEL, RBL13, AT2G14247, CYP71B25, AT1G05650, AT3G10610, HSP18.2, AKN2, KAS III, AT3G17100, AT1G70640, GSTF3, AT3G58795, MEE15, AT1G08985, AT3G20300, AT1G77960, TRM12, PMEPCRA, AT4G06648, MCM5, PAO4,
SON1, AT4G23530, DUF6, CRF3, PME5, AT1G15450, AT4G15060, AT3G57760, AT4G18660, AT1G66940, C2, OFP6, CSLB06, LSH3, TOZ, AT3G10880, AT5G43535, AT4G06568, PSRP2, AT1G63840, LBD11, AT3G07270, PROPEP5, AT5G06750, CPK23,
AT1G30320, GH9C3, AT3G50665, AT5G62620, AT4G17100, AT2G28790, AT3G45810, AT3G46370, AT5G41630, TTL2, AT1G26208, AT5G37200, AT1G21525, SVR1, NRT1.7, AT3G45110, AT5G26220, AT5G14600, AT1G46192, AT2G02440, GSTF11, AT3G33205, AT1G23935, SPCH, NTRA,
TRM9, AT1G37038, AT1G52420, MYB14, AGP16, AT1G23100, AT2G31940, AT5G63410, AT5MAT, AT2G01780, AT3G09730, AT1G26130, AT3G03550, SERK2, AT1G76010, AT1G12460, GH3.1, BGAL3, AT5G37790, SEX1, AT1G09260, AT5G54750, ATAF1, LCR36, AT3G55960,
RSH2, AT5G54531, MYB64, AT1G16500, AGP25, EMB1674, AT5G43140, AT5G64420, AT5G19030, DIS2, AT1G20405, MSI3, AT2G16290, VEL1, HB-1, WRKY47, LPPgamma, NIP5;1, AT3G21465, WOX2, AT2G17240, UMAMIT6, ARI5, ERF12, PGSIP4,
AT1G64385, CW14, AT5G21080, FAB1C, AT1G61795, AT1G28810, ASPGB1, CBF1, TIM44-2, AT3G58260, AT2G30220, AT5G52890, ENODL18, HCF136, AT1G56145, AT1G47497, AT3G44170, AT1G73550, FLA15, AT3G25950, AT4G34380, BEN1, ATXR2, AT5G52065, NDT2,
AT1G72416, AT2G43760, AT2G06040, TBL2, TPR3, AT2G35155, AT3G42260, AT2G10440, TPR9, AT2G13274, AT2G36090, IPS1, AT5G39471, AT5G16120, AT1G13550, AT3G15351, AT2G32320, AT1G19210, AT5G59360, AT3G51670, AT3G17890, FLA10, AT1G17830, BAM2, AT3G52055,
KLCR3, AT4G17800, AT3G43442, AT3G27025, AT5G06685, MKK8, ERF104, AT1G64340, AT4G16765, AT4G11310, FAF4, AT5G57410, AT4G29780, AT5G53010, GT72B1, AT2G24420, AT1G02270, AT2G42180, ORC5, MEE62, AT4G30662, AT1G54980, ADK1, AT1G20240, AT5G12940,
TUB2, RALFL24, POM1, COB, WRKY62, AT5G02570, AT3G04721, ARP2, AT5G35555, IGMT5, AT5G38230, AT1G09900, AT3G27415, ACHT4, AT5G18630, AT1G17080, QUA3, SULTR3;4, AT3G63480, ASML2, AT1G61740, DYW1, AT4G10700, CuAO1, AT1G21740,
AT2G15150, DGK3, RSL1, AT2G04410, AT4G31340, BGLU40, AXL, LCR50, TASIR-ARF, AT1G15940, AT5G54780, ROD1, AT1G58070, CER7, AT3G24680, GRP23, AT4G02930, AT5G18920, AT4G08074, AtIPCS1, AT1G68580, PRA1.A1, AT1G52100, RLP9, SARD1,
AT2G32360, CYSA, IDD2, AT2G18090, AT1G70820, AT2G34800, AT2G36560, AT3G50620, AT2G45990, CYP96A12, AT3G47010, AT1G06980, ENODL14, RALFL30, PUM11, GATA29, AT1G70000, CYP81D5, AT2G28590, AT5G18610, AT5G19680, AT4G10530, AT2G18196, AT2G23400, AT3G13630,
AT3G11600, AT5G51845, AT1G05575, EMB2773, MYB98, AT5G55720, AT1G27180, AT5G51740, AT5G19070, AT1G53635, AT4G39380, AT2G28810, VSP2, AT5G27290, AT1G50140, REV3, AT5G03660, BNQ2, LOG2, AT3G04140, AT2G04047, LOV1, ATCTH, AT2G42720, AT4G08250,
GLL22, AT1G21651, PMAT2, AT3G13227, AT2G25480, AT1G30700, MYB12, ROPGEF14, AT1G10280, DAR4, MCCA, ATMYC1, LCR18, AT1G48950, LCR5, ICME-LIKE2, AT4G05150, AT5G22200, AT5G08450, ERF10, AT5G12910, RAB8C, YSL2, AT5G65290, MYB36,
AT3G19250, AT1G34220, AT5G15340, LCR27, AT1G28060, TMT2, AT4G17440, AT2G32150, AT4G16680, AT1G14250, AT5G41450, AT5G27247, ARFA1B, AT4G16270, AT1G77100, FAF1, AT4G26950, AT1G77500, LBD32, AT1G61350, AT5G43740, PLP4, HRS1, PUM22, ATBFRUCT1,
AT2G20560, HAM2, BGAL5, AT1G64890, AT5G23870, AMT2, GR1, CSD3, AAP4, ARI7, RPT1A, AT4G13400, AT2G26680, AT1G80640, AT5G15390, AT1G12064, GLR2.4, AT5G49690, CPK32, AT1G60130, SPL4, ABCG7, AT1G64140, ATK4, AT5G28400,
AOX1B, VAG2, AT5G21960, AT3G60340, AT2G40230, RLK902, AFH14, AT1G17010, AT1G71490, AT4G19950, PAP18, AT1G47980, AT3G43144, CAD5, RLP57, AT3G60961, AT2G43220, AT2G39980, PIN3, AT4G38040, AT5G24320, AT1G22160, AT2G19910, TEL2, AT3G06130,
AT2G10730, AT3G14240, ORTHL, AT5G61090, PAP12, AT2G37670, AT1G74940, AT5G35540, JKD, AT3G46340, AT2G40770, AT1G48422, AT5G33898, AT2G05690, AT3G30705, AT5G48110, AT2G18010, AT5G05910, AT2G26940, UFO, AT2G23950, NUDT22, AT1G43610, AT3G47070, XIG,
AT3G06990, AT1G35210, AT3G26511, AT5G03610, AT4G26030, AT1G04171, SRS4, AT1G62301, AT1G19020, AGL75, AT3G44140, XT1, WRKY17, AT5G02230, BRG2, MSL5, AT3G23940, GLDH, AT2G29800, AT1G42440, FLP1, AT2G43240, AT5G44360, AT1G21528, AT1G13605,
PANB2, AT5G65615, AT4G09750, SDT, OFP5, AT1G34095, AAP5, VIT1, CYP735A1, WOX12, FTIP1, LAS, RALFL11, AT5G37890, AT1G75880, AT1G10586, AFH1, AT3G44935, AT5G40920, BGLU11, AT3G56210, AT4G17310, AT4G27900, AT4G01460, AT5G20700,
AT3G14395, AT1G06210, COR413-PM2, AT4G27652, AT5G12050, AT1G49150, AT4G21360, EDA39, AT3G49650, AT1G21530, AGP2, AT1G16510, AT2G02060, AT3G08680, AT3G61310, ALD1, WAVE2, sks5, AT1G71110, AT2G04940, XRI1, MYB61, AT1G56660, AT2G13280, AT2G35605,
NPY5, AT2G28690, AT5G25280, VATG3, ACD6, AT4G27640, LATE, AT4G03100, AT1G04140, AT1G70720, AT5G01300, ESL1, MYB56, RPI2, AT1G68070, AT2G05270, PRMT10, AT4G33040, SQP1, CARA, AT1G09150, ABS2, AT1G08315, AT2G18876, CXE20,
AT1G66810, AT4G14720, AT1G14550, PP2-B8, CHX9, AT2G37880, AT2G17150, AT4G07524, AT5G25305, AT2G35795, CYP71B33, RAD50, PTAC9, AT1G34110, AT1G28323, SWI2, NAC085, THE1, AT3G13882, AT5G63640, WPP1, TIL1, AT3G01790, CLE20, AT1G64680,
CLE7, AT1G09440, BAG3, PRP39, AT4G04293, AT5G11416, FZR2, AT1G13670, AT4G39795, AT1G79100, AT1G22230, AT5G30495, AT2G33510, AT4G35680, VAMP713, AT3G25150, AT1G30340, AT1G70900, ERF38, PIP5K3, PFD6, AT5G49525, SCL30A, MYC4, HA2,
AT4G18260, AT3G16230, AT1G16250, AT5G01880, PAPP2C, AT5G19970, AT3G63210, FMO1, AT1G67310, GLR2.7, AT2G21310, LSH7, PP2-B12, AT1G63850, AT2G23690, VAMP727, SPL5, AT1G24560, AT2G29654, SEOR1, ATGA2OX1, AT1G08910, VIP4, AT5G61570, AT4G38260,
AT2G31625, RSL4, CYP81K2, AT5G13548, AT1G29952, AT4G03580, AT1G33200, GTF2H2, PGM, AT3G48790, AT2G34400, DAD1, AT5G51130, TPS5, AT1G16170, AT1G74770, AT5G12000, GDPD4, AT2G24600, AT5G08660, DL1, AT5G38197, SAG20, AT2G44940, YSL6,
AT3G46380, LBD18, FDM5, AT1G45248, AT1G06640, AT1G77885, ZIP6, OTP87, AT2G46630, AT4G24750, AT2G25020, AT3G22070, AT4G34480, AT4G13100, AT3G33005, AT2G01810, AT4G20210, XGD1, PUB18, BAM3, AT4G17810, AT5G28523, AT4G31350, AT1G52320, AT4G33970,
AT3G60670, AT3G30835, AT2G36290, AT5G13620, ROPGEF11, AT1G26773, AT3G06760, AT1G09665, AT1G73920, AT4G11810, AT1G48953, AT5G57340, AT5G44910, AT4G15040, MIR166e, AT1G30930, TO2, XTH15, AT2G24205, CDPK19, AT2G42490, AT5G26590, AT2G45100, AT1G09200, AT3G17150,
AT1G06137, CIPK21, RAN1, AT1G16100, ACS8, UMAMIT17, AT1G03720, AT5G19290, AT2G18162, AT1G26590, LCR7, AT3G21770, AT2G22440, AT4G15755, AT5G07960, AT1G58420, AT3G46950, PIRL9, AT2G40260, TBL26, AT4G31690, AT5G61330, CYP98A3, AT4G26540, AT4G00700,
AT4G02100, XPO1A, AT4G36210, AT5G40860, PSBQ-2, AT5G06210, MUG2, AGO1, VIP2, AT5G39240, AT1G44020, AT2G46550, CML41, ATL4H, AT4G21930, AT2G21640, AT3G51950, AT1G68810, sks7, AT3G42850, AT1G78070, CRR21, AT1G80245, AT4G13710, AT4G24300,
AT2G45850, SK18, AT1G17850, AT4G04632, AT4G36850, AT4G35263, CID9, AT2G32630, EMB2083, MSL4, AT4G12650, AT5G38870, DGR2, AT3G62960, AT5G43800, AT1G67000, TPS04, AT2G20100, DCF, CYP86C2, FKD1, AT5G25820, LOG3, AT1G74530, AT5G39370,
AT1G79120, AGP10, ROC7, AT1G18460, MAP18, FTRA1, KCS2, AT2G31141, UBC23, AT2G05025, LSH2, ABCB19, AT2G23830, AT4G07795, AT5G03020, AT2G38250, 3BETAHSD/D1, GONST2, AT3G08630, AT5G50335, AT2G04170, AT1G67800, AT4G28430, AT4G08347, PLAT1,
AT1G77400, AT1G56220, AT1G66245, AT3G47980, bZIP42, AT3G05755, AT2G18540, AT2G14420, AT3G42721, AT2G27830, LACS9, emb2742, AT3G57570, AT4G13495, AT3G25725, AT1G32700, AT5G64550, AT3G61840, TIM, AT3G30520, AT1G11160, AT1G76210, CAD6, ALN, AT5G02670,
AT5G62360, AT5G20820, AT5G59700, AT4G14460, AT5G65445, MSL6, RTFL19, PGP1, MES19, TET11, AT5G04650, AT5G18220, AT3G07870, PUP18, AT1G79480, AT1G48280, AT1G08220, PDF2, TRM20, PFA-DSP2, AT5G28622, ENODL16, CYP81F3, AT3G24060, ARI11,
PKS2, PEX1, AT4G21700, AT3G01760, AT2G30090, AT1G46840, AT5G28165, AT5G09225, CTL2, PIP1;4, AT1G80870, AT2G21380, TRM21, SDE5, SCRL9, AT1G55200, SRO5, AT2G07170, BPA1, AT4G16165, SRF1, AT3G56260, MYB84, AT5G14260, AT5G08180,
ZFHD1, AT4G32530, AT2G30120, CRF5, AT4G37560, RBX1, NOL, BOP1, AT4G36925, AT2G24750, WNK4, AT4G24015, YAB3, AT5G16450, AT1G49010, AT1G13570, AT2G02190, RGF7, AT1G54650, CYP88A3, AT5G28535, AT1G12870, AT1G20300, AT4G20860, EMB1075,
FAO3, AT3G42590, AT4G20930, AT5G45730, GulLO2, ADK, AT4G12405, AT4G00755, AT5G57700, AT5G57720, AT5G19729, scpl31, AT2G29300, TOPP1, AT5G23490, SERPIN1, AT3G01260, CYP71A26, CYCD3;1, SNRK2.9, GSTZ1, AT5G61260, AT5G51580, CYP705A12, EXO70H2,
GAPC1, AT3G56220, AT5G14730, AT4G09760, PAB4, THI2.1, AT2G48020, GA2OX4, AT1G14730, AT3G61180, RAB7A, PTAC18, HTA2, MIR172a, AT5G54585, AT5G08420, UP6, AT2G21780, AT2G46420, XTH7, AT3G22968, AT2G17360, AT1G27110, MIPS1, AT1G76620,
PTL, CNBT1, AT5G42290, AT1G22890, AT5G53486, AT5G17850, EICBP.B, AT2G14510, SIGA, AT1G53620, AT1G20600, AT4G13110, AT5G16520, AT5G09711, 3xHMG-box1, AT3G50695, AT3G49480, AT1G23580, PCK1, AT3G13674, AT4G39780, AT2G21830, AT5G41401, AT1G49330, KCO5,
AT5G09975, AT1G55550, AT5G53500, AGG3, AT1G02600, ABCB17, MYB48, KCS1, AT5G15120, ELF4-L3, AT5G01230, AT4G02320, PPAN, AT1G01240, AT5G07770, BGLU24, AT2G44240, NAC038, PUT1, AT4G30900, MLP423, FPF1, AT3G51720, UBQ8, CHX18,
OSB4, ACR1, AT3G59940, SLD1, AT2G33006, MES1, AT1G15840, AT5G12300, AT5G01760, IDL3, AT5G25510, AT4G36460, AT3G14025, AT1G24220, AT1G63400, AT5G63490, DMT2, AT1G47680, AT1G18270, AT4G02110, AT4G00780, AT1G58561, SERK5, AT5G07620, AT3G47510,
AT3G01329, AT1G23180, GH9B13, AT4G08151, AT3G04903, AT5G44380, AT5G36015, AT3G17152, TRP1, AT3G28370, ADC1, AT2G38010, AT5G36937, AT4G09560, AT5G24165, AT2G41920, MIOX2, AT3G04920, AT5G49900, AT5G05657, AT3G52535, GK-1, AT5G40090, AT1G14450, AT5G46530,
AT4G25330, QWRF6, VPS28-1, AT3G54070, AT4G32600, AT5G24915, KEA4, NUP1, CBL9, AGL81, CAC2, AT5G37440, AT5G08430, AT3G03855, AT1G50160, AT1G80850, AT5G59840, AT3G30120, Cand1, AT4G04200, PAD2, AT2G21130, AT2G22460, AT5G07040, ACS11,
AT1G51850, BGLU15, CP33, SDE3, AT3G24480, AT1G71015, AT5G41992, AT1G44160, DREB26, AT1G04990, HDG12, AT1G66870, THFS, AT2G13080, IREG3, LOG1, AT1G20940, UVH3, AT4G21020, DNF, AT3G55573, CHX12, AT3G57540, AT2G19802, AT1G33250,
CYCB2;4, AT5G61412, AT3G49810, EDA30, AT3G30390, TPD1, AT4G07706, RPS28, HB33, AT2G35470, AT2G23710, AT1G10220, AT3G12760, ATR2, AT1G72950, HAOX1, AT1G20310, AT2G39170, YSL1, CRC, AT3G60286, AT3G54780, FH6, AT5G47050, DEG15,
AT1G22430, LAP1, PHT1;2, AT1G63520, SPK1, AT3G52561, SNRK2.7, AT3G29736, AT5G23130, AT4G02200, AT2G20070, NEK6, AT1G75400, FHY3, AT1G29010, AT1G15480, MIR830, TPR12, LTPG2, AT5G40595, SYTA, AT5G20610, AT3G08980, UGT74F2, AT3G18950,
AT5G52390, AT3G12970, IDD5, AT5G58840, AT2G42020, WRKY3, AT4G13800, AT3G59080, AT4G31210, AT2G33280, AT4G30350, AT2G28755, PDE340, AT5G05530, ALF4, AT1G04480, AT3G05460, SRS7, AT2G04305, GAUT14, BT2, ALA1, AT4G22810, AT1G36441, AT1G56030,
AT2G08986, AT4G00290, AT5G66290, AT1G70185, AT1G53950, AT3G27910, HMT-1, AT3G62110, GH9A4, SAC51, AT5G27160, AT1G52560, AT1G12510, AT5G35348, AT2G24160, BGLU10, GUN1, AT2G26240, YSL5, AT2G47890, AT3G03360, AT3G61962, PMEAMT, AT1G71690, emb2731,
AT2G44920, UMAMIT20, AT1G02030, MSRB8, AT1G68250, AT5G28642, AT2G09795, E12A11, AT5G42677, TRM14, DOF2.4, ESP, AT4G16770, RIC3, AT3G11230, MIOX5, PRP4, AT5G53420, AT3G02500, PAP5, AT4G25870, AT1G74010, AT1G51040, WOX4, AT4G37100,
CAF1, AT3G42240, AT1G35350, AT3G50180, ARF2, AT3G51400, AT3G17580, AT4G36370, SGT1B, AT1G63205, AT1G36300, REV1, AT1G75550, CLA1, ATSUV3, CYP94B3, PEX5, COPT6, AT5G62570, AT5G09710, AT5G33260, AT1G29025, ELC, NAP, ATDUF1,
NYC1, PRS, AT2G43660, VCS, AT2G14289, PCAP1, AT2G01540, AT5G41050, AT2G03510, AT1G08180, STT3B, AT3G27420, AT3G43270, AT3G25572, AT1G70220, SHA1, AT5G21020, AT3G02330, AT3G04500, BBX17, CCD8, IRT2, AT1G31772, AT1G49000, FZL,
AT1G35980, AT1G16950, AT4G02340, IAA9, AT4G33800, MYB16, AT3G56320, AT3G01325, AT2G23330, ArRABA1h, AT3G51930, AT3G22410, MPI7, AT5G36130, AT1G48100, AT2G02830, RIC7, TPS7, RD21A, AT4G37080, AT5G66560, AGD6, AGL23, AT4G03030, AT1G73930,
AT1G33160, UMAMIT9, AT4G01410, AT5G38710, CHI, SAR3, GLDP1, ROT4, AT4G34419, AT3G06390, DES1, NEK3, PLP5, AT4G03140, AT1G76270, AT3G50651, IDD16, MMT, AT1G55680, UGT84A2, AT1G18980, AT5G09630, AT5G50040, AT3G57880, AT1G47740,
MAP65-7, AT5G39581, CLE12, TUA3, AT3G11560, CHL-CPN10, AT5G05840, AT5G46060, AT4G06748, MUB6, SCD1, AT2G27680, AT5G26620, AT5G18940, MIR159a, PFK6, AT2G39750, AT4G30090, AT3G10120, AT1G04350, AT3G19120, SETH5, Cand7, SWEET4, EXPA10,
AT1G75060, AT2G04060, HIPP25, BBM, AT2G05290, APT3, AT4G21895, AT3G27150, SUB, CAX7, AT5G01210, AT1G28030, TKI1, AT3G13175, EHD1, AT2G30766, CYP82F1, AT2G22620, AT2G14860, BRC1, AT1G34510, IBS1, AT5G41300, AT4G22290, AT1G06580,
MIR391, AIR1, AT1G45207, Phox2, EXO70G1, AT3G25290, CYP71B7, AT3G27845, AT5G28491, AT4G00070, cpHsc70-1, AT3G01930, ALF5, AT5G58660, AT5G66940, AT4G18372, GPK1, AT1G11690, AT1G67690, AAE15, AT4G10210, AT4G21910, AT2G24110, GATL2, AT1G72220,
AT1G11710, AT2G46670, PSK6, TKL, AT1G07550, SOB5, AT2G22050, AT1G64405, AT1G73980, AT5G33253, AT5G28560, ARA-2, AT2G22802, AT3G05675, SHT, AT4G28150, AT2G05360, AT5G54620, WNK2, AT3G49510, ARPC4, RAD5, NRT1.6, AT1G24265, AT5G40690,
AT5G19740, AT2G36970, ADF10, CEF, CYP79F1, AT4G17215, AT5G11130, PUM8, AT1G05790, EGY1, APRR2, ATOZI1, AT3G21937, AT1G12411, AT1G68185, CHX21, CRA1, AT2G27480, EXO70D1, AT4G16105, AT2G46520, AT5G45745, AT1G23950, FLA7, AT5G60150,
AT3G57840, AT5G03668, AT4G11300, AT5G11000, AT4G18820, AT4G29000, AT4G36820, VCL1, AT5G29562, AT1G16670, AT1G73620, HMG, AT1G14230, AT2G31850, AT1G13190, OCT5, PERK2, AT5G24880, AT2G43540, AT2G04580, CYP705A13, AT5G42190, AT1G10750, AT5G46200, AT3G48570,
AT3G58520, AT1G28135, AT1G42510, AT5G25170, AT1G12080, PHB3, AT3G06660, AT1G64625, AT4G33180, AT4G28370, IPT3, SFC, KRP2, MIR166b, AT3G43490, AT4G02220, AT2G22660, AT2G23321, ALE2, PLL5, AT3G29060, AT4G19760, AT5G64640, NTMC2T6.1, LHCB3

Transcription factor: IDD4 (AT2G02080)
